Organism: Homo sapiens
Source: ChEA3 tissue library, other lower GI
Content: genes co-expressed with the factor in samples of this tissue

Co-expressed genes (300):
ARL17B, MPV17L, ANKRD36C, ANKRD36, TMEM161B, FAM228B, HNRNPA1P54, TOGARAM2, RAD51D, GPATCH2, ZNF791, MTRFR, CCDC122, ALG11, AHI1, ZNF26, INO80C, BCAS4, RBM28, ZKSCAN3, PGBD4, MYLK3, ZNF713, ANKRD36B, BDP1,
SSTR2, EDRF1, OPHN1, AFG2A, CCDC30, MAP3K13, ZNF283, L2HGDH, ZNF527, RP11-124L9.2, ZNF483, ZNF430, PCDHB1, ASTN2, KDM5A, GLB1L3, GALR1, LRRC57, KLRD1, KIN, CEP162, ZNF8, CCDC171, XRCC2, GUSBP3,
AP4S1, ZNF891, C4BPB, RP11-15J10.8, EIF3J, WDFY2, CACNA1A, SLC35E3, SENP7, MTO1, PDE12, ZNF844, SRBD1, PCDHA4, ZNF674, XRRA1, MAS1, STK33, RILPL2, HCAR1, MTRNR2L12, CHST12, FBXL20, UNC13C, KNOP1,
RILPL1, ZNF382, EYS, GSTO2, HELB, ANKLE1, FAM133B, CNOT10, ZNF431, ZFP42, INTU, LRRC49, SNX29P2, HMGB1P5, ZNF268, GDPGP1, PAAF1, ZC3H8, PLEKHA3, YIPF4, ZNF562, CENPC, WTIP, NPFFR1, EPC1,
TAF1D, RPL32P3, CCDC90B, ZNF793, RSRC1, DLEU1, HYKK, RP11-307A17.2, DCLRE1C, ZNF250, RP11-169L17.3, INSYN2A, POU5F2, SCRG1, SPICE1, CNTLN, TBC1D32, C12orf60, USP8, CFAP69, POLR2J3, PTCHD1, PGM5P2, FAM227A, METTL21A,
GEMIN6, YAF2, BORCS8, SPINK9, CRPPA, LRCH3, CCDC125, MEMO1, ARB2A, KCNJ6, TRIM72, ZNF814, SDCCAG8, ATAD5, ZNF506, BAZ2B, RP11-10O17.1, NOL9, ZNF329, COA1, TTC7B, XPNPEP3, RASEF, C2CD3, SENP5,
ARID4B, RP11-111M22.2, FSIP2, ZNF714, AAK1, SLFN12L, LRRTM2, ODF2L, DRC8, NBEAL1, KCNA7, TAF8, EFCAB12, MRPS17P1, ANKRD26, MOBP, RNF115, ORC4, AGO3, ST8SIA1, VTI1A, RPAP2, ZNF836, OR7E94P, KIAA1958,
FRMD4B, CCDC7, HSPA4L, ZNHIT3, NOPCHAP1, ZNF66, CMC2, LARP1B, RP11-176H8.1, ZNF383, ZNF200, MTDH, CNTRL, BOD1L1, IFT88, SERPINA10, RSBN1L, CRLF3, SRGAP1, ATXN2, TMEM192, SRGAP3, ZNF611, SLC60A2, FBXW7,
MGAT4C, NPHP1, LYRM7, WDR70, TTF2, ZNF471, PDE6A, NSMCE2, NRDE2, RAD51C, TMEM67, CMSS1, KIF3A, KHDC1, ZNF121, RP11-382D8.5, IQCK, RP11-583F2.1, LSM8, C2orf81, GIGYF2, METTL8, ARMC10, CCDC144BP, ZNF546,
PPIAL4G, SANBR, PHIP, MMS22L, SOX4, OPRM1, LETM2, SSBP2, MEIOC, KCNJ5, CEP89, SEPTIN7P2, AKAP9, MCPH1, MAK, TUBGCP5, EXOSC6, EXPH5, ZNF347, DRAXIN, CHEK2, DNAJC2, APOOL, YTHDC1, H2AC20,
CYP20A1, RSF1, HYDIN, DDX25, PCNX2, RFC1, RPS20P22, PPP5D1P, HELLS, XKR5, DNAH14, KLHL33, DDX10, TDG, C15orf40, CEBPZ, CFAP251, CA5A, TRAPPC5, LINC02210, ZBTB8A, METAP2, SPRYD4, EMX2, ZNF396,
SHPRH, C5AR2, ATXN3, CSKMT, NEMF, ZNF774, NSRP1, PUM3, RBM34, SLC27A5, GTF2H5, SCAND2P, SERF1A, GAPDHP61, KIR3DX1, TEX9, CICP27, PRP4K, ZNF829, PDCD11, FRG1HP, HINFP, TMEM116, RSBN1, AMN1

Transcription factor: ZNF557 (zinc finger protein 557)
